Disease: Factor V Amsterdam bleeding disorder
Species: Homo sapiens
Database: Orphanet rare diseases and associated genes
Identifier: ORPHA:599579
Parent terms: is a Factor V short isoforms-related bleeding disorder

Associated genes (1):
- F5 (coagulation factor V): disease-causing germline mutation(s) (gain of function), PMID:25634741
